Organism: Homo sapiens
Source: miEAA, miRWalk GO mature

microRNAs (50):
hsa-miR-223-3p, hsa-miR-93-5p, hsa-miR-23b-3p, hsa-miR-16-5p, hsa-miR-17-5p, hsa-miR-195-5p, hsa-miR-183-5p, hsa-miR-125b-5p, hsa-miR-10a-5p, hsa-miR-520b-3p, hsa-miR-124-3p, hsa-miR-19a-3p, hsa-miR-26b-5p, hsa-miR-192-5p, hsa-miR-215-5p, hsa-miR-424-5p, hsa-let-7b, hsa-miR-103a-3p, hsa-miR-421, hsa-let-7b-5p, hsa-miR-18a-5p, hsa-miR-196a-5p, hsa-miR-302a-3p, hsa-miR-503-5p, hsa-miR-19b-1-5p,
hsa-miR-92a-3p, hsa-miR-106b-5p, hsa-miR-20a-5p, hsa-miR-425-5p, hsa-miR-15a-5p, hsa-miR-34a-5p, hsa-miR-365a-3p, hsa-miR-338-3p, hsa-miR-1-3p, hsa-miR-423-5p, hsa-miR-155-5p, hsa-miR-940, hsa-miR-16-1-3p, hsa-miR-374b-5p, hsa-miR-296-5p, hsa-miR-302c-3p, hsa-miR-34b-3p, hsa-miR-449a, hsa-let-7e-5p, hsa-miR-320a-3p, hsa-miR-9-5p, hsa-let-7f-5p, hsa-miR-378a-3p, hsa-miR-15b-5p, hsa-miR-193b-3p

microRNA set: GO0033598 mammary gland epithelial cell proliferation
